Set: KLE
Species: Homo sapiens
Database: Enrichr library DepMap WG CRISPR Screens Sanger CellLines 2019
Set type: genes whose CRISPR knockout reduces the fitness of a cancer cell line
Resource: https://depmap.org/

Genes (229):
DEFB121, LACTB, EXOSC1, COMMD3, MYRF, MRPS5, IMMT, SPANXN3, MRPL18, KMT5B, ALG8, DEFB129, LEMD3, ACO2, TAF2, ANKMY2, SGCD, STXBP3, PALM2AKAP2, BNIP3, RAB1A, HMGN2, IPO7, IFNA4, UBE2S,
CCNE1, HIGD1A, PIAS2, IFNA5, CDK2, CCDC174, SNTA1, PDZD9, USP46, TRA2B, RGS13, PHGR1, NDC1, CD9, SNX1, SURF6, RCOR1, SKP2, DNAJA1, IKBKG, GABARAP, CCNYL1, KIAA0753, DDX3X, EP300,
SELENOK, BTAF1, DAZL, EIF3H, CELSR2, MRPL48, RNF212B, MAP3K7, MORN2, ERLN, ISCA2, CEP290, LRFN3, SEC14L2, OCIAD1, XRN1, UCHL5, MANF, MRPL39, MED8, ATAD1, PRKRA, ZNF705G, UGT1A5, ALG5,
LPGAT1, MBD3L3, APOE, IQCB1, CARM1, MRPL45, PAXBP1, COQ4, BPTF, MAGED4B, IST1, YPEL5, ANKRA2, LGI1, RNF4, EMC7, MRPL30, MOB4, MRPS31, UBE2H, MRE11, KCTD9, GFPT1, COX19, PPP3CB,
C2orf76, USP8, NOLC1, SCAF1, LUC7L2, HGS, MAGEA2, UFC1, TRAPPC13, SLC25A25, ATP5MJ, FCER1A, TM2D2, KRTAP5-7, PPP2R2A, SHC3, SLC19A2, CACNG2, VPS37A, KANSL1, RFC1, PCBD2, KMT2D, NCOA6, RASGRP2,
DNAJC19, NDUFAF1, MAST2, PARD6B, UQCRQ, FLVCR2, PLA2G10, DNAJB6, NUP35, WT1, H2AC7, CIMIP1, ZYX, PAX8, ANP32B, C12orf75, TNNI2, NCKAP5L, KRT8, MAP2K4, SLC25A40, PRKRIP1, PNISR, ELF2, MIX23,
ZDHHC18, UBXN4, TRIM37, TRMT11, SETDB2, FUBP1, SLFN12L, GSK3B, EIF1AY, POC1B-GALNT4, FNBP4, ARHGAP11A, ZBED11, USP7, KLF16, EMC1, ETFRF1, CETN3, PPP1CA, FAAP20, SEC16A, PCMTD1, CDCA5, SART1, ADAR,
RANBP2, FMC1-LUC7L2, BARD1, ZNF484, CLTRN, GLRA2, MED26, ZNF431, H2AC12, EEF1G, ARPC3, DNM1L, ARHGAP30, NDUFB10, INTS12, GINM1, NCK1, FAM133B, LCE3D, DCP2, SPANXN4, MLST8, BOLA3, PSMC5, RNF182,
SLCO1B7, BORA, TAS2R10, TDRD10, MMGT1, AGR3, GPX4, SCG5, TADA2A, ICE2, ZBTB41, SMG7, SYVN1, CFLAR, C3orf62, PPP2R3C, CCDC9, IL2RA, ZNF705D, TMED2, PDAP1, POLR1D, CTDNEP1, COX20, ZNF501,
ING3, ANGPTL5, ISCA1, SMCHD1
